Transcription factor: RFX4 (regulatory factor X4)
Species: Homo sapiens
Database: ChEA3 tissue library, muscle
Content: genes co-expressed with the factor in samples of this tissue

Co-expressed genes (300):
HHLA1, PCSK5, ROCK1P1, REXO1L1P, CSMD3, RP11-341D18.2, TBC1D8B, GRIN2B, TMEM45A, TOPAZ1, PACRGL, ZNF72BP, RP1-274L7.4, SKINT1L, OR11A1, ST8SIA3, BLOC1S6, SSX6P, DSG4, POTEC, DCDC1, CYSLTR1, HTN1, LRTM3, FAM9B,
SLCO1A2, MORC4, GABRG3, ABCA13, FOXD4L5, CFAP54, MIPOL1, MAB21L3, BOD1L2, VN2R3P, ABCC13, ANKRD20A3P, USH2A, HYDIN, GABRG1, ASTN2, FTO, TMEM212, GRID2, AC008132.13, AC105342.1, CCDC122, CNGB3, ASB3, LDHAL6CP,
RAD51AP2, PPIAL4G, OR2H1, ANKRD20A8P, UGT8, TCP10L3, AMER2, CDC27P1, DLGAP2, ORC4, CCDC169, GRAMD4P3, OFCC1, RGSL1, NOS2P3, PCDHA4, KSR2, RP11-331G2.6, CTD-2311M21.2, KLRD1, KPNA5, GNRHR2, UGT2A1, ODF2L, DNAH7,
RP11-153M7.3, ZNF355P, RP11-241F15.3, EXD1, CDH7, AC009299.4, PARP15, MROH2B, RP11-526D8.7, CHIAP2, TBC1D32, PLA2G4D, CALB1, SPATA31D5P, ANKRD36BP2, PIWIL1, MORC1, AL023806.1, ZSCAN30, SULT1B1, MGAT4D, RP11-308D16.2, NME7, OR4A14P, GPRC6A,
UTS2B, SRD5A1, KIAA1328, SLC9A4, C4orf36, KYNU, MOBP, FAM228B, GOLGA8F, KCNV1, TMCO5A, STK33, GABRA1, RP11-460G11.2, EFCAB6, TCTN1, INTU, XRCC2, ARHGAP42P5, COL6A5, WDPCP, MC2R, AC008565.1, RAB6C-AS1, IQCF3,
SFTPB, PIK3C2G, C18orf63, CFAP65, USP17L11, TBC1D29P, IYD, FSIP2, ADGRG4, STPG2, TDRD15, CFAP69, POU2AF1, FRK, LRRK1, ZNF471, CYP46A1, TRAPPC3L, NIBAN3, MTCO1P1, UNC80, CUBNP1, PABPC1P13, GALR1, RP4-791C19.1,
XKR9, ARMC3, BRS3, CLLU1, DCAF8L2, ZNF670-ZNF695, SCML4, ANKRD31, SPEF2, SCD5, CCDC125, GS1-54N10.1, SULT1C5P, GABRR3, ACSM2A, CDC27P3, ZNF519, ABHD12B, DCC, FAM241A, DYNAP, SCGB3A2, TESPA1, TEX13C, GRM5,
ADGRF1, WTIP, CYB5R4, TEX9, GLIPR1L2, SRRM4, EYS, HRG, REDIC1, KMO, ZKSCAN3, RDH16, MTRFR, VN1R7P, RP11-153I24.5, RP11-74M13.4, IGFL4, OR52A1, AC125634.1, MGAT4C, OPRM1, GOLGA6L22, MYT1L, RP11-749H20.3, TCAF2,
ADH4, EPPIN, RGS13, NXNL2, RP11-407P18.1, PHKBP1, C8orf34, SLC22A25, GLYATL1, SHC4, SUCLG2P4, RP11-626K17.5, HTN3, MTCO3P39, KIAA2012, RP11-10O17.1, EFCAB3, ZC3H11D, ZNF788P, C1orf141, SVOPL, SEMG2, RP11-536C10.3, WHAMMP2, AC005281.1,
ZDHHC15, OPHN1, SFT2D2, CPN2, DELEC1, FCRL3, FCRL5, BAGE2, ST18, SLC15A5, GPR12, SLC19A4P, C13orf42, ATP5F1AP10, ATP5MGL, AC008072.1, HCFC2P1, PRDM7, CDKL5, GYG2P1, TTLL9, ELAVL4, CT476828.21, CT476828.5, PATE4,
FBXO24, ADAMTSL3, CCDC148, DPY19L2P2, FAM135B, ATP9B, GOLGA8CP, CCDC73, NPB, CCDC30, RASEF, AP002962.1, NEUROD4, LCLAT1, XKR7, SHISA9, ADAD1, GABRG2, SLFN12L, GSTO2, TRPC5, LPA, CIBAR2, ATP10B, SPC25,
B4GALNT2, OLA1P3, ADAM29, B3GAT1, CFHR5, INO80C, CCDC144A, ZAN, EFHC1, ZNF804B, MAB21L4, MAP3K19, CHMP1B2P, KLHL1, HSF5, FAM111B, ZFRP1, POTEI, SCN1A, MUC7, RPAP2, ANKRD30BP2, TPD52L3, DNAH6, TOGARAM2
